microRNA set: EXOC4
Species: Homo sapiens
Database: miEAA, NPInter mature

microRNAs (16):
- hsa-miR-943
- hsa-miR-1244
- hsa-miR-548b-3p
- hsa-miR-4297
- hsa-miR-93-3p
- hsa-miR-217-5p
- hsa-miR-554
- hsa-miR-500a-3p
- hsa-miR-454-3p
- hsa-miR-877-3p
- hsa-miR-1260b
- hsa-miR-20a-3p
- hsa-miR-3130-3p
- hsa-miR-1260a
- hsa-miR-186-3p
- hsa-miR-412-3p
